Organism: Homo sapiens
Source: Harmonizome dataset Reactome Pathways 2024
Set type: pathway
Association: protein-pathway associations from curated pathways
Measurement: association by literature curation

Genes (160):
MEAF6, MAPK14, MTOR, MDM2, SSRP1, GATAD2B, RFC4, NBN, MBD3, RMI1, TAF6, DYRK2, RAD17, EHMT2, PPP2CA, AKT2, RBBP4, RNF34, TP53, BRCA1, UBC, HDAC2, RAD9A, PRKAB2, CDK5,
PRDM1, RBBP8, TOPBP1, AURKA, DAXX, UBA52, RAD1, RFC2, TAF12, TTC5, TAF4, EXO1, NOC2L, TAF7, RPS27A, MAPKAPK5, RPA2, ATRIP, KMT5A, SGK1, DNA2, PRKAA1, SMYD2, RFC3, CDK1,
TAF3, TOP3A, BRIP1, AKT1, TAF1, TP63, TBP, PRKAG1, BANP, CHD3, EP300, PRMT5, POU4F1, AKT3, TAF13, PPP2CB, PDPK1, TAF2, TAF5, SUPT16H, BRPF1, WRN, TP53RK, HUS1, RAD50,
CDKN2A, RPA1, PRR5, MTA2, TAF11, RMI2, HDAC1, NUAK1, PLK3, USP7, BRD1, TAF9, ZNF385A, BRD7, PIN1, USP2, RBBP7, PRKAB1, CCNA2, TAF7L, PPP2R1A, CCNG1, RFFL, RAD9B, KAT6A,
MRE11, PIP4K2B, CSNK2A1, PML, BRPF3, AURKB, MAPK11, UBB, TP53BP2, PPP2R1B, ATR, CHEK1, RICTOR, GATAD2A, MDM4, PRKAA2, PRKAG2, JMY, CHEK2, CHD4, ATM, KAT5, CDK2, PPP1R13L, RPA3,
CSNK2B, MAPKAP1, TAF1L, L3MBTL1, PPP1R13B, HIPK1, HIPK2, ING5, PRKAG3, PHF20, PPP2R5C, TP53INP1, CSNK2A2, CCNA1, RFC5, PIP4P1, ING2, TAF15, PIP4K2C, BLM, RHNO1, MLST8, TAF4B, TP73, EHMT1,
TAF10, POU4F2, STK11, TPX2, SETD9, TAF9B, PIP4K2A, CDK5R1, MAP2K6, BARD1

Set: Regulation of TP53 Activity
Link: https://reactome.org/PathwayBrowser/#/R-HSA-5633007
